Gene set: GOBP_ONE_CARBON_METABOLIC_PROCESS
Species: Mus musculus
Database: MSigDB 2026.2.Mm, GO biological process
Description: one-carbon metabolic process
Exact source: GO:0006730

Members (19):
- Mthfd1l (methylenetetrahydrofolate dehydrogenase (NADP+ dependent) 1-like)
- Tyms (thymidylate synthase)
- Mthfsl (5, 10-methenyltetrahydrofolate synthetase-like)
- Sardh (sarcosine dehydrogenase)
- Mthfr (methylenetetrahydrofolate reductase)
- Dhfr (dihydrofolate reductase)
- Mthfd2l (methylenetetrahydrofolate dehydrogenase (NADP+ dependent) 2-like)
- Gnmt (glycine N-methyltransferase)
- Mthfd1 (methylenetetrahydrofolate dehydrogenase (NADP+ dependent), methenyltetrahydrofolate cyclohydrolase, formyltetrahydrofolate synthase)
- Mthfs (5, 10-methenyltetrahydrofolate synthetase)
- Sfxn3 (sideroflexin 3)
- Dmgdh (dimethylglycine dehydrogenase precursor)
- Aldh1l1 (aldehyde dehydrogenase 1 family, member L1)
- Shmt1 (serine hydroxymethyltransferase 1 (soluble))
- Shmt2 (serine hydroxymethyltransferase 2 (mitochondrial))
- Ftcd (formiminotransferase cyclodeaminase)
- Sfxn1 (sideroflexin 1)
- Aldh1l2 (aldehyde dehydrogenase 1 family, member L2)
- Mthfd2 (methylenetetrahydrofolate dehydrogenase (NAD+ dependent), methenyltetrahydrofolate cyclohydrolase)
